Organism: Mus musculus
Source: Gene Ontology annotations
Aspect: biological process
Evidence codes: IBA biological aspect of ancestor; IDA direct assay; IEA electronic annotation; IGI genetic interaction; IMP mutant phenotype; ISO sequence orthology; ISS sequence or structural similarity; NAS non-traceable author statement

Genes annotated directly (42):
- Suv39h2 (suppressor of variegation 3-9 2): acts upstream of or within, ISO PMID:21402781
- Suv39h1 (suppressor of variegation 3-9 1): acts upstream of or within, ISO PMID:21402781
- Notch1 (notch 1): involved in, IDA PMID:18299578
- Pten (phosphatase and tensin homolog): acts upstream of or within, IDA PMID:24875179
- Gngt1 (guanine nucleotide binding protein (G protein), gamma transducing activity polypeptide 1): acts upstream of or within, ISO PMID:19723622
- Slc8a3 (solute carrier family 8 (sodium/calcium exchanger), member 3): involved in, IDA PMID:24101730
- Cpeb1 (cytoplasmic polyadenylation element binding protein 1): involved in, IDA PMID:18752464; ISO
- Bcl2 (B cell leukemia/lymphoma 2): acts upstream of or within, IDA PMID:7595537 | involved in, IEA
- Rtn4 (reticulon 4): involved in, IDA PMID:27763637
- Slc1a2 (solute carrier family 1 (glial high affinity glutamate transporter), member 2): acts upstream of or within, IDA PMID:11288147
- Mlst8 (MTOR associated protein, LST8 homolog (S. cerevisiae)): involved in, NAS PMID:17041623
- Ptgis (prostaglandin I2 (prostacyclin) synthase): involved in, ISS; ISO; IEA
- Ppard (peroxisome proliferator activator receptor delta): acts upstream of or within, IGI with Hif1a (occurs in cardiac muscle tissue) PMID:24011070; IGI with Mir214 (occurs in cardiac muscle tissue) PMID:24011070; IGI with Mir199a-2 (occurs in cardiac muscle tissue) PMID:24011070
- Adam8 (a disintegrin and metallopeptidase domain 8): involved in, ISS; ISO
- Vegfa (vascular endothelial growth factor A): acts upstream of or within, ISO PMID:10575000 | involved in, ISS; ISO
- Mir199a-2 (microRNA 199a-2): acts upstream of or within, IGI with Ppard (occurs in cardiac muscle tissue) PMID:24011070; IGI with Hif1a (occurs in cardiac muscle tissue) PMID:24011070; IGI with Mir214 (occurs in cardiac muscle tissue) PMID:24011070
- Epas1 (endothelial PAS domain protein 1): involved in, ISS; IBA; IEA; ISO
- Pink1 (PTEN induced putative kinase 1): involved in, IMP PMID:24553947; IEA; ISO
- Aqp3 (aquaporin 3): acts upstream of or within, ISO PMID:24462679
- Vasn (vasorin): acts upstream of or within, IMP (occurs in liver) PMID:21658601; IMP (occurs in testis) PMID:21658601
- Mgarp (mitochondria localized glutamic acid rich protein): involved in, IDA PMID:19528298
- Bnip3 (BCL2/adenovirus E1B interacting protein 3): acts upstream of or within, ISO | involved in, IEA; ISO
- Lmna (lamin A): involved in, ISS; IEA
- Ndp (Norrie disease (pseudoglioma) (human)): acts upstream of or within, IMP PMID:30988181; IMP (occurs in cerebral cortex neuron) PMID:30988181
- Fam162a (family with sequence similarity 162, member A): involved in, IDA PMID:17316997; IBA; IEA; ISO
- Sdhd (succinate dehydrogenase complex, subunit D, integral membrane protein): acts upstream of or within, IMP (occurs in type I cell of carotid body) PMID:15572694
- Hif1a (hypoxia inducible factor 1, alpha subunit): acts upstream of or within, IGI with Ppard PMID:24011070; IGI with Mir214 PMID:24011070; IGI with Mir199a-2 PMID:24011070 | involved in, ISS; IBA; ISO; IEA
- Fndc1 (fibronectin type III domain containing 1): acts upstream of or within, ISO PMID:19723622
- Rptor (regulatory associated protein of MTOR, complex 1): involved in, NAS PMID:17041623
- Scn2a (sodium channel, voltage-gated, type II, alpha): involved in, ISS; ISO
- Cpeb2 (cytoplasmic polyadenylation element binding protein 2): involved in, IDA PMID:18752464; ISO
- Higd1a (HIG1 domain family, member 1A): acts upstream of or within, IDA PMID:16815968; IDA PMID:21856340; IMP PMID:25683712
- Bnip3l (BCL2/adenovirus E1B interacting protein 3-like): acts upstream of or within, ISO
- Twist1 (twist basic helix-loop-helix transcription factor 1): involved in, IMP PMID:18297062; IEA; ISO
- Mir668 (microRNA 668): acts upstream of or within, IDA PMID:30325740
- Gnb1 (guanine nucleotide binding protein (G protein), beta 1): acts upstream of or within, ISO PMID:19723622
- Ak4 (adenylate kinase 4): acts upstream of, ISS
- Cr1l (complement C3b/C4b receptor 1 like): acts upstream of or within, IDA PMID:20675597
- Mtor (mechanistic target of rapamycin kinase): involved in, IDA PMID:16915281; NAS PMID:17041623
- Kcnd2 (potassium voltage-gated channel, Shal-related family, member 2): involved in, ISS; ISO
- Prkce (protein kinase C, epsilon): acts upstream of or within, IDA (occurs in lens epithelial cell; occurs in lens epithelium) PMID:18070622
- Mir214 (microRNA 214): acts upstream of or within, IGI with Ppard (occurs in cardiac muscle tissue) PMID:24011070; IGI with Hif1a (occurs in cardiac muscle tissue) PMID:24011070; IGI with Mir199a-2 (occurs in cardiac muscle tissue) PMID:24011070

Genes annotated directly: involved in, IEA (49):
- Angpt4 (angiopoietin 4)
- Atf4 (activating transcription factor 4)
- B3gat1 (beta-1,3-glucuronyltransferase 1)
- Bad (BCL2-associated agonist of cell death)
- Bbc3 (BCL2 binding component 3)
- Ca3 (carbonic anhydrase 3)
- Casr (calcium-sensing receptor)
- Cbl (Cbl proto-oncogene)
- Ccna2 (cyclin A2)
- Ccnb1 (cyclin B1)
- Ccnd1 (cyclin D1)
- Cflar (CASP8 and FADD-like apoptosis regulator)
- Clca1 (chloride channel accessory 1)
- Cybb (cytochrome b-245, beta polypeptide)
- Cysltr1 (cysteinyl leukotriene receptor 1)
- Ddr2 (discoidin domain receptor family, member 2)
- Dnm1l (dynamin 1-like)
- Dnmt3a (DNA methyltransferase 3A)
- E2f1 (E2F transcription factor 1)
- Edn1 (endothelin 1)
- Endog (endonuclease G)
- Ero1a (endoplasmic reticulum oxidoreductase 1 alpha)
- Fos (Fos proto-oncogene, AP-1 transcription factor subunit)
- Hilpda (hypoxia inducible lipid droplet associated)
- Hsp90aa1 (heat shock protein 90, alpha (cytosolic), class A member 1)
- Inhba (inhibin beta-A)
- Jun (Jun proto-oncogene, AP-1 transcription factor subunit)
- Jund (jun D proto-oncogene, AP-1 transcription factor subunit)
- Kdm6a (lysine (K)-specific demethylase 6A)
- Lcn2 (lipocalin 2)
- Map3k7 (mitogen-activated protein kinase kinase kinase 7)
- Mdm2 (MDM2 proto-oncogene)
- Mdm4 (MDM4 regulator of p53)
- Mstn (myostatin)
- Mt3 (metallothionein 3)
- Ndrg1 (N-myc downstream regulated gene 1)
- Nono (non-POU-domain-containing, octamer binding protein)
- Pck1 (phosphoenolpyruvate carboxykinase 1, cytosolic)
- Prkaa1 (protein kinase, AMP-activated, alpha 1 catalytic subunit)
- Ptgs2 (prostaglandin-endoperoxide synthase 2)
- Ptpn1 (protein tyrosine phosphatase, non-receptor type 1)
- S100b (S100 protein, beta polypeptide, neural)
- Sfrp1 (secreted frizzled-related protein 1)
- Sirt4 (sirtuin 4)
- Slc29a1 (solute carrier family 29 (nucleoside transporters), member 1)
- Stc1 (stanniocalcin 1)
- Stc2 (stanniocalcin 2)
- Trp53 (transformation related protein 53)
- Ucn3 (urocortin 3)

Genes annotated directly: involved in, ISO; IEA (5):
Slc2a4, Cbs, Stub1, Kcnk3, Slc9a1

Genes annotated directly: involved in, ISS; IEA; ISO (11):
Ado, Aqp1, Fmn2, Hp1bp3, Ngb, Rora, Sirt1, Sirt2, Tigar, Ubqln1, Zfp36l1

Genes annotated directly: involved in, ISO (12):
Nol3, Ndnf, Trem2, Akt1, Vldlr, Eif4ebp1, Pin1rt1, Pin1, Adrb2, Myc, Ireb2, Pparg

Genes annotated directly: involved in, IEA; ISO (17):
Tbl2, Gata6, Cited2, Acaa2, Nop53, Oprd1, Tgfb1, Nfe2l2, Pgk1, Tert, P4hb, Fabp1, Coxfa4l2, Nkx3-1, Hyou1, Npepps, Rgcc

Genes annotated directly: involved in, IBA (4):
- Egln1 (egl-9 family hypoxia-inducible factor 1)
- Egln3 (egl-9 family hypoxia-inducible factor 3)
- Egln2 (egl-9 family hypoxia-inducible factor 2)
- Hif3a (hypoxia inducible factor 3, alpha subunit)

Complexes and other annotated entities (1):
- mTORC1 complex: involved in, NAS PMID:17041623

Further genes annotated to more specific terms (3):
- Atf2 (activating transcription factor 2)
- Pdk1 (pyruvate dehydrogenase kinase, isoenzyme 1)
- Pdk3 (pyruvate dehydrogenase kinase, isoenzyme 3)

GO term: cellular response to hypoxia
Any process that results in a change in state or activity of a cell (in terms of movement, secretion, enzyme production, gene expression, etc.) as a result of a stimulus indicating lowered oxygen tension. Hypoxia, defined as a decline in O2 levels below normoxic levels of 20.8 - 20.95%, results in metabolic adaptation at both the cellular and organismal level.
Identifier: GO:0071456
Synonyms: cellular response to hypoxic stress; cellular response to lowered oxygen tension
Parent terms: is a response to hypoxia; is a cellular response to stress; is a cellular response to decreased oxygen levels
Child terms with annotated genes: hypoxia-inducible factor-1alpha signaling pathway (4); intrinsic apoptotic signaling pathway in response to hypoxia (3)
